Organism: Danio rerio
Source: Gene Ontology annotations
Aspect: biological process
Evidence codes: IMP mutant phenotype; ISS sequence or structural similarity

Genes annotated directly (2):
- dnajc19 (DnaJ heat shock protein family (Hsp40) member C19): involved in, ISS
- ptpmt1 (protein tyrosine phosphatase mitochondrial 1): acts upstream of or within, IMP PMID:39279645

GO term: regulation of cardiolipin metabolic process
Any process that modulates the frequency, rate or extent of cardiolipin metabolic process.
Identifier: GO:1900208
Synonyms: regulation of cardiolipin metabolism
Parent terms: is a regulation of phospholipid metabolic process
Regulates: regulates cardiolipin metabolic process
